Relations of Homo sapiens GNLY in curated interaction databases, through Pathway Commons

GNLY interacts with APP (BioGRID) [PMID 21832049]; ARMC8 (BioGRID) [PMID 33961781]; BCL2L1 (IntAct/BioGRID) [PMID 32296183]; C1QBP (BioGRID) [PMID 33961781]; CHCHD2 (BioGRID) [PMID 33961781]; DDX50 (BioGRID) [PMID 33961781]; DERL3 (IntAct/BioGRID) [PMID 32296183]; DLD (HPRD) [PMID 14638692]; FBXO7 (BioGRID) [PMID 27503909]; GID4 (BioGRID) [PMID 33961781]; GID8 (BioGRID) [PMID 33961781]; GRPEL2 (BioGRID) [PMID 33961781]; KBTBD6 (BioGRID) [PMID 33961781]; KBTBD7 (BioGRID) [PMID 33961781]; KLHL13 (BioGRID) [PMID 33961781]; KLHL9 (BioGRID) [PMID 33961781]; LBR (BioGRID) [PMID 33961781]; LRRC1 (BioGRID) [PMID 33961781]; MAEA (BioGRID) [PMID 33961781]; MKLN1 (BioGRID) [PMID 33961781]; PDHA1 (HPRD) [PMID 14638692]; PDHX (HPRD) [PMID 14638692]; PDK1 (HPRD) [PMID 11978179]; PDK2 (HPRD) [PMID 12816949]; PDK3 (HPRD) [PMID 11978179].
GNLY interacts with PDK4 (HPRD) [PMID 11978179]; PHF10 (BioGRID) [PMID 33961781]; POLDIP2 (BioGRID) [PMID 33961781]; PRKCI (BioGRID) [PMID 33961781]; RANBP10 (BioGRID) [PMID 33961781]; RANBP9 (BioGRID) [PMID 33961781]; RBM23 (BioGRID) [PMID 33961781]; RBM27 (BioGRID) [PMID 33961781]; RMND5A (BioGRID) [PMID 33961781]; RMND5B (BioGRID) [PMID 33961781]; RPL37 (BioGRID) [PMID 33961781]; SCAF11 (BioGRID) [PMID 33961781]; TRPM3 (BioGRID) [PMID 33961781]; UBAC1 (BioGRID) [PMID 33961781]; UBR1 (BioGRID) [PMID 33961781]; WDR26 (BioGRID) [PMID 33961781]; YPEL5 (BioGRID) [PMID 33961781]; ZFP91 (BioGRID) [PMID 33961781]; ZMYND19 (BioGRID) [PMID 33961781]; ZNF579 (BioGRID) [PMID 33961781]; ZNF638 (BioGRID) [PMID 33961781].